Organism: Rattus norvegicus
Source: Gene Ontology annotations
Aspect: biological process
Evidence codes: IEA electronic annotation; IMP mutant phenotype; ISO sequence orthology; ISS sequence or structural similarity

Genes annotated directly (4):
- Pafah1b1 (platelet-activating factor acetylhydrolase 1b, regulatory subunit 1): involved in, IMP PMID:16144905
- C11h21orf91 (similar to human chromosome 21 open reading frame 91): involved in, ISO
- Bloc1s2 (biogenesis of lysosomal organelles complex-1, subunit 2): involved in, ISO
- Chd5 (chromodomain helicase DNA binding protein 5): involved in, ISS; ISO

Genes annotated directly: acts upstream of or within, ISO (12):
Celf1 Elavl4 Emx1 Fezf2 Gdpd5 Hprt1 Id4 Lhx6 Nkx2-1 Nr2e1 Pex5 Zfp335

Genes annotated directly: involved in, IEA; ISO (4):
Tox, Eomes, Ophn1, Sin3a

Further genes annotated to more specific terms (13):
- Arx (aristaless related homeobox)
- Ascl1 (achaete-scute family bHLH transcription factor 1)
- Caps2 (calcyphosine 2)
- Cntn2 (contactin 2)
- Dlx1 (distal-less homeobox 1)
- Dlx2 (distal-less homeobox 2)
- Drd1 (dopamine receptor D1)
- Drd2 (dopamine receptor D2)
- Kcnq2 (potassium voltage-gated channel subfamily Q member 2)
- Lypd6 (Ly6/Plaur domain containing 6)
- Psen1 (presenilin 1)
- Rac1 (Rac family small GTPase 1)
- Rac3 (Rac family small GTPase 3)

GO term: cerebral cortex neuron differentiation
The process in which a relatively unspecialized cell acquires specialized features of a neuron residing in the cerebral cortex.
Identifier: GO:0021895
Parent terms: is a forebrain neuron differentiation
Child terms with annotated genes: Cajal-Retzius cell differentiation (1); cerebral cortex GABAergic interneuron differentiation (12); hippocampal interneuron differentiation (2); hippocampal pyramidal neuron differentiation (1)
